# regulation of cell shape

Organism: Homo sapiens
Source: miEAA, miRPathDB GO Biological process mature

microRNAs (7):
hsa-miR-296-5p, hsa-miR-200b-3p, hsa-miR-200c-3p, hsa-miR-200a-3p, hsa-miR-1-3p, hsa-miR-126-3p, hsa-miR-206
